GO term: RNA polymerase I general transcription initiation factor activity
Species: Homo sapiens
Database: Gene Ontology annotations
Description: A general transcription initiation factor activity that contributes to transcription start site selection and transcription initiation of genes transcribed by RNA polymerase I. Factors required for RNA polymerase I transcription initiation include upstream activation factor (UAF), core factor (CF), TATA binding protein (TBP) and RRN3. In all species characterized, RNA polymerase I transcribes a large polycistronic transcript that is processed into several mature rRNAs (3 or 4 depending on the species), including the large subunit rRNA (28S in humans), the small subunit rRNA (18S in humans), as well as one or two additional smaller rRNAs (the 5.8S rRNA in humans). In most species, this large rRNA transcript is the sole product of RNA polymerase I. However there are rare exceptions, such as Trypanosoma brucei, where RNA polymerase I also transcribes certain mRNAs.
Identifier: GO:0001181
Synonyms: general RNA polymerase I transcription factor activity; RNA polymerase I transcription general initiation factor activity
Parent terms: is a general transcription initiation factor activity
Aspect: molecular function
Evidence codes: IBA biological aspect of ancestor; IDA direct assay; IEA electronic annotation

Genes annotated directly (8):
- RRN3 (RNA polymerase I transcription factor RRN3): enables, IDA PMID:11250903; IEA
- RRN3P1 (RRN3 pseudogene 1): enables, IEA
- RRN3P2 (RRN3 pseudogene 2): enables, IEA
- TAF1 (TATA-box binding protein associated factor 1): enables, IDA PMID:12498690
- TAF1C (TATA-box binding protein associated factor, RNA polymerase I subunit C): enables, IDA PMID:12498690
- UBTF (upstream binding transcription factor): enables, IDA PMID:12498690; IBA
- UBTFL1 (upstream binding transcription factor like 1): enables, IBA
- UBTFL6 (UBTF like 6 (pseudogene)): enables, IBA
